Organism: Homo sapiens
Source: ChEA3 tissue library, urinary
Content: genes co-expressed with the factor in samples of this tissue

Co-expressed genes (300):
TNPO1, MAP3K7, SKIC3, KIAA1586, NEDD1, ZUP1, CUL4B, ZBTB33, WDR36, AGTPBP1, MED23, HEATR6, FKTN, BCLAF1, NOC3L, EXOC5, IPO11, CEP170, CEP120, PRPF39, PGM3, PRKD3, ZDHHC17, ZBTB24, WDR75,
ZNF280C, LRCH2, GTF3C3, GOPC, ATP11C, MBLAC2, XPOT, FIGNL1, PLEKHA8, SIKE1, GPR180, ANKRD49, FANCM, NR2C1, ATAD1, BBS10, ALKBH8, RANBP6, SMARCAD1, TAF2, SACS, PRRC1, IARS1, TXNDC16, MSANTD4,
PRPF40A, ZNF112, POLR2B, RPAP3, HAUS6, IBTK, KIF2A, EPRS1, TRUB1, LARS1, NUP58, FANCB, TRDMT1, MTNAP1, TCERG1, MINAR1, SCFD1, U2SURP, C18orf54, XPO4, NOL11, DNM1L, ZNF146, FBXO30, IPO7,
BTAF1, UTP20, ZNF92, CHD1, KRR1, TMX3, TOPBP1, USPL1, NCBP1, RBM27, ETAA1, HYCC1, DDX20, ASCC3, DHX9, RAP2A, RARS2, TRIM37, RLIG1, LYSMD3, DESI2, LRRC40, TPP2, KNL1, TGDS,
ZFR, PHF3, TBX18, YTHDC2, KIF20B, MAP7D3, RIOK2, PHF6, COPB1, ANAPC1, MANEA, WASHC4, APC, HSF2, ZFP1, HEATR1, KPNA3, VEZT, POLA1, BRCA2, DIMT1, BCAT1, G2E3, USP45, FUBP1,
TPR, HCFC2, TMPO, XRCC5, RNGTT, SNRNP48, MAGT1, SGTB, SRSF1, ZMYM1, BBS7, MIS18BP1, CCNH, CHML, RBAK, C10orf88, ZNF510, RFC3, ZW10, CPAP, CCNJ, SASS6, RIF1, ENAH, MAK16,
TMEM263, PARPBP, RBM26, LCA5, OSBPL8, COPS2, ARMCX5, PTPN11, SYNCRIP, FAM76B, ZSCAN12, SRBD1, ZGRF1, WDR3, GPX8, CCDC43, PDCD11, RLIM, ELP1, INTS13, TAF9B, PTAR1, PUS7, ALG6, ZNF644,
PIBF1, LRPPRC, ZBTB6, ZBTB26, CKAP2, DCLRE1A, RAB9B, MTMR7, CENPE, XXBAC-B562F10.11, NIN, CTAGE7P, MTREX, HMG20A, CENPF, TARS1, SCAF8, GFM2, SEC23IP, DNA2, PPWD1, MIB1, SLC6A15, ASNSD1, R3HCC1L,
DIS3, ZNF138, RABEP1, XPO1, CHM, TMEM237, GEMIN5, TEX10, ICE1, ECPAS, ELMOD2, TXLNG, ASF1A, HBS1L, FSD1L, BRIP1, CCNT1, G3BP1, C6orf120, TTK, CDC27, EPB41L2, SF3B1, SLF1, CEP290,
CEP57L1, ZSCAN26, DCTN4, DPY19L1, CKAP5, PPAT, SLC39A10, NUP133, XPNPEP1, HLTF, SLC25A46, RARS1, SCML1, ZNF181, PANK3, HNRNPR, POC5, ABCE1, KLHL9, ARL5B, SPAST, BLM, EIF3E, EBF3, MARCHF7,
GNB4, GTF2H1, POLE2, CLTC, TRMT11, EXOC2, ZNF594, MRPS27, PRMT3, CLCC1, CEP83, CARNMT1, AQR, DICER1, UTP15, MBTPS2, TASOR2, DBF4, CEP85L, UTP14A, ZBTB34, ZNF155, CUL2, SLF2, MFAP3,
IREB2, PIK3C2A, CDCA7, FHIP2A, SYCP2L, TFAM, TBC1D31, AGPS, TEX15, CCNG1, TUBE1, TMX1, TRMT5, BUB3, DEPDC1, DHX15, SMG8, IPO5, TBK1, NUP54, SOCS4, RAB3GAP1, KNTC1, POLR3B, IDE

Transcription factor: ZNF449 (zinc finger protein 449)
